# PMC11328671-jitc-12-4-s003.pdf-382-SOX12_SOX12

Organism: Homo sapiens
Source: Harmonizome dataset Rummagene Transcription Factor Associations 2026
Set type: transcription factor
Association: gene-transcription factor associations from automated text-mining of biomedical literature
Measurement: association by text-mining

Genes (50):
SOX13 SOX14 SOX15 SOX17 SOX18 SOX2 SOX21 SOX3 SOX30 SOX4 SOX5 SOX6 SOX7 SOX8 SOX9 SP1 SP100 SP110 SP140 SP140L SP2 SP3 SP4 SP5 SP6
SP7 SP8 SP9 SPA17 SPACA1 SPACA3 SPACA4 SPACA5 SPACA5B SPACA6 SPACA7 SPAG1 SPAG11A SPAG11B SPAG16 SPAG17 SPAG4 SPAG5 SPAG6 SPAG7 SPAG8 SPAG9 SPAM1 SPANXA1 SPANXB1

Study: PMC11328671
